Gene list: Risperidone
Species: Homo sapiens
Database: Harmonizome dataset DrugBank Drug Targets
Description: A member of the class of pyridopyrimidines that is 2-methyl-6,7,8,9-tetrahydropyrido[1,2-a]pyrimidin-4-one carrying an additional 2-[4-(6-fluoro-1,2-benzoxazol-3-yl)piperidin-1-yl]ethyl group at position 2. (Chemical Entities of Biological Interest Ontology, CHEBI_8871)
Link: http://www.drugbank.ca/drugs/DB00734
Set type: drug
Association: protein-drug associations by manual literature curation
Measurement: association by literature curation

Genes (16):
- ADRA2B (adrenoceptor alpha 2B)
- CYP3A7 (cytochrome P450 family 3 subfamily A member 7)
- ADRA1B (adrenoceptor alpha 1B)
- ADRA2A (adrenoceptor alpha 2A)
- ADRA1A (adrenoceptor alpha 1A)
- DRD2 (dopamine receptor D2)
- HTR1D (5-hydroxytryptamine receptor 1D)
- HRH1 (histamine receptor H1)
- DRD4 (dopamine receptor D4)
- DRD1 (dopamine receptor D1)
- HTR2C (5-hydroxytryptamine receptor 2C)
- HTR1A (5-hydroxytryptamine receptor 1A)
- ADRA2C (adrenoceptor alpha 2C)
- CYP3A5 (cytochrome P450 family 3 subfamily A member 5)
- DRD3 (dopamine receptor D3)
- HTR2A (5-hydroxytryptamine receptor 2A)
